Organism: Mus musculus
Source: PathWhiz, Enrichment Map gene sets
Note: members projected from human orthologs

Genes (4):
Got2, Mdh2, Slc25a11, Slc25a12

Pathway: Malate-Aspartate Shuttle
Identifier: PW000030
